# PMC5021280-pgen.1006307.s004.xlsx-Down-regulated genes-Gene Symbol

Organism: Homo sapiens
Source: Enrichr library Rummagene signatures
Set type: gene sets mined from supplementary tables of open-access papers
Resource: https://rummagene.com/

Labelled down (609):
SLTM, ATXN2L, EPCAM, SLC43A3, CHD1L, DDI2, ZNF597, CHML, H2AX, NIP7, SEC13, MARK2, SPIRE1, FASN, TPD52L2, PTK7, BTBD3, VDAC2, OTOS, EIF1AX, UGDH, CASTOR3P, PKD1, ZBTB39, ZNF652,
UBE2L3, METTL25B, DUSP9, EIF5, UVSSA, CDK5R1, SPSB2, PSMA1, AAR2, MORF4L1, NCOA5, ULBP3, FLNC, ZFX, DIPK2A, TBCC, NFRKB, UTP3, MORF4L2, C5AR2, RNF6, DYRK2, SLC26A6, SLC38A1, EP300,
PCDH10, ZNF2, IL17RE, CORO2B, UBE2I, POLR1C, RAB9A, SNRK, CDC25A, RNF146, ATXN7L2, GPR27, LDHA, JMJD6, ZNF418, C2CD4C, EBPL, AMIGO3, ZNF189, FBXL14, UHRF1, FLNA, JADE1, BEX2, VIRMA,
MKI67, MTF1, ATP7A, SHROOM1, RBM12B, NME2P1, ATP10D, QTRT2, SESN1, ZNF512, IGF1R, NOG, NCAPG, PLEC, DCAF4, PODNL1, MYO1B, SURF4, IRX2, TRMO, TIMM23B, HMGB2, MTX3, DIS3L, SIRPA,
PSAP, ACACA, SRRT, AMOT, CSK, ZNF462, CDK11B, NT5DC3, EMC1, FBXL18, MDN1, IARS1, POGZ, HOXA6, CDC6, COL6A3, PCSK1N, DDX28, SLC25A3, DDX3Y, ZNF266, ZNF746, FASTKD5, SOCS6, IRX5,
ZNF436, GTF3C4, ZNF561, MAB21L2, SEH1L, ZNF583, FUS, PANX3, ZNF451, RTL5, SETD6, TRNP1, CACYBP, FKRP, LEO1, CEP78, ZIK1, TTPAL, MAX, ZC3HAV1L, RIN1, DISP1, METTL17, SLC35D1, AP5S1,
ATG16L1, MTERF1, HBS1L, NADK2, RHOBTB1, MOCS3, GPR75, DUSP14, S100A13, NFE2L3, PXYLP1, TRIM32, PLXNB1, TMPO, REST, LRIF1, RCC2, SNAI1, CEP152, KRR1, NFIA, ULBP2, EIF1AY, NFYA, ADRA2C,
C1D, SMCR8, CDK5RAP3, LNPEP, FLVCR1, KBTBD8, PRDM11, H2BC11, SOX5, PRR5, SDHD, CHAD, DKK3, CASP2, LUZP1, PFDN6, ZFP37, TRAPPC1, LRRC58, CYP51A1, PDE12, MTCL1, WDR4, PRKAR1A, SNIP1,
ANKRD12, LTB4R2, AGAP1, SLC39A9, PIGW, AMPD2, RNF217, ID4, ULBP1, ABL2, PSMC2, FITM2, GEMIN7, CRELD1, WDR37, MAP3K4, SLC25A44, TERF1, ZKSCAN2, PSIP1, RAD54L, SCD, KTI12, GSPT2, FLRT3,
NECAP2, KMT5B, BEX1, HSP90AA1, DDX47, ZNF426, DNAJA4, NOL9, BCAT1, ZNF317, UTP15, TMEM64, SUCO, FAM156A, ZDHHC4, CHURC1-FNTB, FEM1A, ZNF408, ZSWIM1, RPS4X, KDM5D, GSE1, HSPH1, SHISA2, TMEM268,
CASP3, PDPK2P, AEBP2, NME2, RRBP1, SYNE1, WDR13, AMH, ADCY7, ZBTB6, CPEB4, ZBTB9, ELOVL4, TMEM127, COX20, RAB34, EIF1AD, BTBD7, FOXL1, RXRA, KIAA1549, PWWP2A, GPATCH11, NAP1L2, PSMA4,
GCC1, SREK1, POLR1G, DYRK1A, SLC39A3, DST, RBM4B, RUNX3, MBD1, SRSF6, BDP1, CD63, TIMM29, TNFRSF25, CDK17, LANCL2, HMGCS1, BBX, RRS1, ATP8B2, PPAT, ARHGAP12, TFIP11, PREPL, MAZ,
RAMACL, THYN1, MTERF2, ACTRT3, MED4, SLC16A3, CEP76, ADD1, RNF145, SYNCRIP, ACBD5, UBE2L5, TCF7, ZNF689, ALMS1, PAM, SCAF4, MTHFD1L, TAF1C, IMPDH1, CYB561D1, PHB1, ZNF385A, RPL13, CLP1,
SMG7, NFXL1, PRNP, SETMAR, POLE3, ZNHIT3, MAT2A, ZNF644, NOL12, ATP2C1, SERTAD4, PEG10, CASTOR2, NAP1L3, PDPK1, HNRNPF, NEMP1, IFITM10, CLEC16A, SMAD1, AHI1, RFLNA, FBXW8, EFHD1, NLGN3,
NSD1, ASTE1, CCN1, PRDX1, CTU1, UTP25, GMEB1, RBBP5, DDX20, NUDT16L1, PLSCR4, COL11A2, GLI2, EWSR1, SREBF1, SPATA20, DOHH, INTS6, MGRN1, GBF1, ARHGAP5, ADAT3, SNX22, CTR9, NUF2,
HNRNPDL, TRIB2, GLIPR1, ZFP82, GBA1, LEF1, RAMAC, USP42, NREP, NPW, TSC1, WWP2, SOX8, TMEM41A, MUC1, DLX5, MRPL39, ZCCHC9, EFR3B, EIF6, SMG8, NOP2, BRPF1, ZNF655, KAT6A,
WIPF2, RND3, TACC2, DDAH1, HSP90AA4P, WDR36, CELF1, STRIP1, WDCP, ZNF638, ENGASE, NGLY1, TFAM, MARS2, RREB1, PEG3, FAM219A, YAP1, PHAX, FNDC3A, SF1, TAOK1, ACTG1, EPYC, IHH,
AKT1S1, ATF5, ATXN7, ELP5, URB2, CMTR2, SSR4, PRDM2, BEND3, FRAT2, EXOSC6, RIF1, RNF111, DCAF4L2, TMEM184B, NHSL3, MIDN, MBOAT7, ARMC5, CDK11A, TCF7L2, CDH19, SMPD3, PDP1, VARS2,
SEPTIN7, FBXO45, SLC9A3, BCLAF1, CEP135, KIF23, CDCA8, HCFC1, AKAP13, HOMER1, MTHFS, MAML3, PPP1CA, TFB2M, ZFHX3, DIO2, TNRC6B, ATAD2B, POLR2A, COPS7A, RAB5IF, WDR43, ATRX, MBLAC1, HYCC2,
RNF14, CCNT1, DCAF4L1, ZNF562, TAF5L, FNTB, UHMK1, BRI3BP, OSBPL7, TASOR2, ZNHIT2, PRAG1, EFNB2, USP9Y, GPBP1, NME1, EMC8, GPR135, NEDD4, SPATA13, SERBP1, OGT, ZNF431, IQSEC1, PDE4DIP,
PYGO1, UBP1, SRPK2, CABIN1, PUF60, UTP23, SLC38A2, DEDD2, SPON2, DBNDD1, HEXIM1, YTHDF3, KLHL11, THAP7, MIS12, GAR1, EIF4G1, NME1-NME2, GAS2L3, TSPAN4, PSMC3IP, FGFRL1, ABCC5, CENPO, ZNF354C,
RHOBTB2, RPL36A, MON2, NFATC2, AQP5, CAMK2D, RAB5B, IP6K2, NEIL2, ITGB7, EIF2B4, DBR1, UCN2, EVC, ZNF207, SBNO1, SLC30A1, PARD6G, POU3F3, SAMD1, FOXM1, MEPCE, SH2B1, GMPR2, SRP19,
COMMD5, CFAP410, DIDO1, MAGEL2, SACS, TOR1AIP1, ZBED6, CLDN4, TSPYL4, TAFA5, REV1, MCOLN3, USP14, CCNE2, TIMM23, KCTD5, KLC2, RANBP6, ZNF777, CTDP1, ZNF35, GNL3L, ING3, GCNT1, FAM156B,
SLC35A2, EPC1, CCDC77, APBB3, ING5, TMBIM6, HSPA1L, WFS1, RASAL2, JRK, UBE2S, SNAP25, SOX6, OTUD3, MACIR, RNF40, PRKDC, LSG1, CSAD, PSMD11, FGFR1, PLEKHA1, PDCD2, SFPQ, MLH1,
PLCE1, TTI2, CRCP, EXO5, AKAP9, SMOX, CENPL, CHKA, PRR7

Study: PMC5021280
